Gene set: GTPBP4
Species: Homo sapiens
Database: Enrichr library huMAP
Set type: proteins that physically interact with the named protein or belong to its complex
Resource: http://proteincomplexes.org/

Genes (41):
DDX10, DDX21, DDX24, DDX27, DHX30, DHX57, DKC1, EBNA1BP2, FTSJ3, FYTTD1, GNL3, GZF1, IGF2BP3, IMP3, IMP4, LYAR, MPHOSPH10, MRPS22, MRTO4, MYBBP1A, NOL10, NOP16, NOP53, NOP56, NSA2,
PES1, RBM28, REXO4, RPF2, RPL26L1, RPL36A, RPL7L1, RRP9, RRS1, STAU2, TENT4B, UPF1, WDR12, WDR36, ZC3HAV1, ZNF771
